menstrual irregularities
Homo sapiens, Harmonizome dataset GWASdb SNP-Phenotype Associations

Link: http://jjwanglab.org/gwasdb/gwasdb2/gwasdb2/go_trait/HP:0000858
Set type: phenotype
Association: gene-phenotype associations by manual GWAS curation
Measurement: genetic association by data aggregation from genome-wide association and other genetic association studies

Genes (85):
MCM8 TMEM150B UIMC1 BRSK1 PRIM1 HELQ SYCP2L RHBDL2 PRRC2A LIN28B ZNF483 ASH2L TLK1 RXRG SKOR2 POLG FNDC4 CCDC85A TDRD3 EXO1 NLRP11 CRTC1 GAB2 TRIM66 BEGAIN
RBM6 METAP1D KLHDC8B FTO NUSAP1 KDM3B PHF21A KPNA3 EEFSEC AKT3 OLFM2 LRP1B BANP PNP ECE2 ADGRA2 SLC14A2 CYP19A1 SPOCK1 SLC44A4 TLE4 ACKR1 RORA TACR3 TRAF3IP2-AS1
B3GALNT1 KIRREL3 FLJ32955 IQCH DSCAML1 UNC13C DYNC1H1 HTR4 AGAP1 SGIP1 ZFHX4 ANTXR1 RNF44 NKX2-1 BANK1 VCAN MYO16 DAPP1 DLGAP2 PRDM5 SHISAL2A DYNC2H1 NCKAP5 DAZAP1 LRRC41
PADI2 MCTP1 NDUFA11 ZRANB2-DT PRKN WRN ARHGAP22 PRIMPOL PRPF31 EGF
